regulation of cardiac muscle cell contraction
Mus musculus, Gene Ontology annotations

Any process that modulates the frequency, rate or extent of cardiac muscle cell contraction.

Identifier: GO:0086004
Parent terms: is a regulation of cardiac muscle contraction; is a regulation of actin filament-based movement
Regulates: regulates cardiac muscle cell contraction
Child terms with annotated genes: regulation of cardiac muscle cell action potential involved in regulation of contraction (7); regulation of atrial cardiac muscle cell action potential (4); regulation of ventricular cardiac muscle cell action potential (12); positive regulation of cardiac muscle cell contraction (4); negative regulation of cardiac muscle cell contraction (2)
Aspect: biological process
Evidence codes: IEA electronic annotation; IMP mutant phenotype; ISO sequence orthology

Genes annotated directly (9):
- Ank2 (ankyrin 2, brain): involved in, IMP PMID:17242276; ISO
- Mir448 (microRNA 448): involved in, IMP (occurs in cardiac ventricle) PMID:33108349
- Pde4b (phosphodiesterase 4B, cAMP specific): involved in, IMP (occurs in regular ventricular cardiac myocyte) PMID:21670503
- Pde4d (phosphodiesterase 4D, cAMP specific): involved in, IMP (occurs in regular ventricular cardiac myocyte) PMID:21670503; IMP PMID:21903937; ISO
- Pln (phospholamban): acts upstream of or within, IMP (regulates cardiac muscle cell contraction) PMID:8620604 | involved in, IEA; ISO
- Scn5a (sodium channel, voltage-gated, type V, alpha): acts upstream of or within, IMP (regulates cardiac muscle cell contraction) PMID:16172272 | involved in, IEA; ISO
- Sri (sorcin): involved in, IEA; ISO
- Stc1 (stanniocalcin 1): involved in, IEA; ISO
- Sumo1 (small ubiquitin-like modifier 1): involved in, IMP PMID:21900893

Genes annotated directly: involved in, ISO; IEA (5):
Adora1, Atp1a2, Gata4, Kcnj2, Myh7b

Genes annotated directly: involved in, ISO (5):
- Adrb1 (adrenergic receptor, beta 1)
- Akap6 (A kinase anchor protein 6)
- Atp1a1 (ATPase, Na+/K+ transporting, alpha 1 polypeptide)
- Casq2 (calsequestrin 2)
- Fxyd1 (FXYD domain-containing ion transport regulator 1)

Further genes annotated to more specific terms (24):
- Cav3 (caveolin 3)
- Dsc2 (desmocollin 2)
- Adrb2 (adrenergic receptor, beta 2)
- Trpm4 (transient receptor potential cation channel, subfamily M, member 4)
- Adcy10 (adenylate cyclase 10)
- Gja5 (gap junction protein, alpha 5)
- Ryr2 (ryanodine receptor 2, cardiac)
- Strit1 (small transmembrane regulator of ion transport 1)
- Ctnna3 (catenin alpha 3)
- Dsp (desmoplakin)
- Dsg2 (desmoglein 2)
- Cacna1h (calcium channel, voltage-dependent, T type, alpha 1H subunit)
- Jup (junction plakoglobin)
- Dlg1 (discs large MAGUK scaffold protein 1)
- Atp2a1 (ATPase, Ca++ transporting, cardiac muscle, fast twitch 1)
- Atp2a2 (ATPase, Ca++ transporting, cardiac muscle, slow twitch 2)
- Rangrf (RAN guanine nucleotide release factor)
- Akap9 (A kinase anchor protein 9)
- Cav1 (caveolin 1, caveolae protein)
- Cacna1c (calcium channel, voltage-dependent, L type, alpha 1C subunit)
- Bin1 (bridging integrator 1)
- Pkp2 (plakophilin 2)
- Fgf13 (fibroblast growth factor 13)
- Hcn4 (hyperpolarization-activated, cyclic nucleotide-gated K+ 4)
